Organism: Homo sapiens
Source: Probes & Drugs

Targets (9):
- ALOX15 (arachidonate 15-lipoxygenase): biochemical pActivity 5.0
- FBXO3 (F-box protein 3): biochemical pActivity 4.8
- HDAC3 (histone deacetylase 3): inhibitor; biochemical pActivity 4.77
- HDAC6 (histone deacetylase 6): inhibitor; biochemical pActivity 5.61
- HDAC8 (histone deacetylase 8): inhibitor; biochemical pActivity 5.84
- KDM4E (lysine demethylase 4E): biochemical pActivity 4.4
- M1AAP: biochemical pActivity 4.37
- TGR: biochemical pActivity 4.55
- TP53 (tumor protein p53): biochemical pActivity 4.65

Compound: droxinostat
